Organism: Mus musculus
Source: miEAA, GO Annotations indirect mature

microRNAs (10):
- mmu-miR-410-3p
- mmu-miR-124-3p
- mmu-miR-344d-3p
- mmu-miR-703
- mmu-miR-210-3p
- mmu-miR-362-5p
- mmu-miR-155-5p
- mmu-miR-344e-3p
- mmu-miR-17-5p
- mmu-miR-466f-3p

microRNA set: catenin-TCF7L2 complex (GO:0071664)
